Organism: Candida dubliniensis CD36
Source: Gene Ontology annotations
Aspect: biological process
Evidence codes: IEA electronic annotation

Genes annotated directly (2):
- CD36_03960 (nucleoporin): acts upstream of or within, IEA
- CD36_22340 (uncharacterized protein): acts upstream of or within, IEA

GO term: endoplasmic reticulum tubular network membrane organization
A process that is carried out at the cellular level which results in the assembly, arrangement of constituent parts, or disassembly of the endoplasmic reticulum (ER) tubular network membrane.
Identifier: GO:1990809
Parent terms: is a endoplasmic reticulum tubular network organization; is a endoplasmic reticulum membrane organization
